Set: Colpocephaly
Species: Homo sapiens
Database: Harmonizome dataset DisGeNET Gene-Disease Associations
Description: Colpocephaly is an anatomic finding in the brain manifested by occipital horns that are disproportionately enlarged in comparison with other parts of the lateral ventricles. (Human Phenotype Ontology, HP_0030048)
Link: https://www.disgenet.org/browser/0/1/0/C0431384
Set type: disease
Association: gene-disease associations curated from genetic association studies
Measurement: genetic association by data aggregation from genome-wide association and other genetic association studies

Genes (17):
ANKRD11, ARID1B, ARSI, COX7B, CSPP1, ERMARD, FANCI, HCCS, KAT6B, KIAA0586, KIF7, MPDZ, NCAPG2, NDUFB11, PEX10, TICRR, TUBA8
